Organism: Homo sapiens
Source: Harmonizome dataset GO Biological Process Annotations 2015
Set type: biological process

Genes (22):
CD3E CD83 CD86 CEBPB EPX FOXP3 GATA3 HLA-E IL20RB IL33 IRF4 LEF1 NDFIP1 PRG2 PRKCQ PRKCZ RARA SASH3 SCGB1A1 TNFSF4 ZFPM1 ZP3

Set: regulation of interleukin-4 production
Any process that modulates the frequency, rate, or extent of interleukin-4 production. (Gene Ontology, GO_0032673)
Link: http://amigo.geneontology.org/amigo/term/GO:0032673
